# inviable after spore germination, multiple cell divisions, abnormal cell shape, normal cell size

Organism: Schizosaccharomyces pombe
Source: PomBase single-locus phenotype annotations

A phenotype in which a spore germinates to produce a cell of abnormal shape and normal size that undergoes two or more rounds of cell division and then dies.

Genes whose perturbation gives this phenotype (17):
- ndc80 (protein Ndc80): ndc80delta (deletion, microscopy) PMID:23697806
- gup1 (MBOAT family O-acyltransferase): gup1delta (deletion, microscopy) PMID:23697806
- gea1 (guanyl-nucleotide exchange factor): gea1delta (deletion, microscopy) PMID:23697806
- erg6 (sterol 24-C-methyltransferase Erg6): erg6delta (deletion, microscopy) PMID:23697806
- sec26 (coatomer beta subunit Sec26): sec26delta (deletion, microscopy) PMID:23697806
- rpf1 (Brix domain-containing protein Rpf1): rpf1delta (deletion, microscopy) PMID:23697806
- nip7 (RNA-binding and ribosome biogenesis protein): nip7delta (deletion, microscopy) PMID:23697806
- tim23 (TIM23 translocase complex subunit Tim23): tim23delta (deletion, microscopy) PMID:23697806
- plp2 (phosducin family protein): plp2delta (deletion, microscopy) PMID:23697806
- gtr2 (RagC/D GTPase Gtr2): gtr2delta (deletion, microscopy) PMID:23697806
- aim29 (protein aim29): aim29delta (deletion, microscopy) PMID:23697806
- pbn1 (GPI synthesis protein pig-X): pbn1delta (deletion, microscopy) PMID:23697806
- cdc37 (Hsp90 co-chaperone Cdc37): cdc37delta (deletion, microscopy) PMID:23697806
- rpb4 (DNA-directed RNA polymerase II subunit Rpb4): rpb4delta (deletion, microscopy) PMID:23697806
- suc1 (cyclin-dependent protein kinase regulatory subunit Suc1): suc1delta (deletion, microscopy) PMID:23697806
- stt3 (oligosaccharyltransferase subunit Stt3): stt3delta (deletion, microscopy) PMID:23697806
- med14 (mediator complex subunit Med14): med14delta (deletion, microscopy) PMID:23697806

Identifier: FYPO:0002429
Synonyms: inviable germinated spore, multiple cell divisions, abnormal cell shape, normal cell size; lethal after spore germination, multiple cell divisions, abnormal cell shape, normal cell size
Parent terms: is a inviable vegetative cell, abnormal cell shape, normal cell size; is a inviable after spore germination, multiple cell divisions, abnormal morphology; is a inviable vegetative cell with normal cell morphology
